# Molluscum contagiosum virus subtype 1 MC162R (gene: MC162R)

Organism: Homo sapiens
Source: Enrichr library Virus-Host PPI P-HIPSTer 2020
Set type: human proteins that interact, or are predicted to interact, with a virus or viral protein
Resource: http://phipster.org/

Genes (147):
- ALPK2 (alpha kinase 2)
- ALPK3 (alpha kinase 3)
- ARHGEF11 (Rho guanine nucleotide exchange factor 11)
- ARHGEF4 (Rho guanine nucleotide exchange factor 4)
- ARRB2 (arrestin beta 2)
- ATM (ATM serine/threonine kinase)
- B2M (beta-2-microglobulin)
- BAG3 (BAG cochaperone 3)
- BRCA1 (BRCA1 DNA repair associated)
- BTN3A1 (butyrophilin subfamily 3 member A1)
- BTN3A2 (butyrophilin subfamily 3 member A2)
- BTNL10P (butyrophilin like 10, pseudogene)
- CADM2 (cell adhesion molecule 2)
- CADM3 (cell adhesion molecule 3)
- CD200R1 (CD200 receptor 1)
- CD200R1L (CD200 receptor 1 like)
- CD300LD (CD300 molecule like family member d)
- CD300LG (CD300 molecule like family member g)
- CD83 (CD83 molecule)
- CD8A (CD8 subunit alpha)
- CDK2 (cyclin dependent kinase 2)
- CEACAM16 (CEA cell adhesion molecule 16, tectorial membrane component)
- CEACAM19 (CEA cell adhesion molecule 19)
- CEACAM21 (CEA cell adhesion molecule 21)
- CEACAM4 (CEA cell adhesion molecule 4)
- CHL1 (cell adhesion molecule L1 like)
- CLMP (CXADR like cell adhesion molecule)
- CRTAM (cytotoxic and regulatory T cell molecule)
- CSNK2A1 (casein kinase 2 alpha 1)
- CTLA4 (cytotoxic T-lymphocyte associated protein 4)
- DIAPH1 (diaphanous related formin 1)
- EGFR (epidermal growth factor receptor)
- ESAM (endothelial cell adhesion molecule)
- ESR1 (estrogen receptor 1)
- EVL (Enah/Vasp-like)
- EZR (ezrin)
- FASLG (Fas ligand)
- FCMR (Fc mu receptor)
- FGFR4 (fibroblast growth factor receptor 4)
- FMNL1 (formin like 1)
- FN1 (fibronectin 1)
- GPA33 (glycoprotein A33)
- GRB2 (growth factor receptor bound protein 2)
- GSK3B (glycogen synthase kinase 3 beta)
- HAPLN2 (hyaluronan and proteoglycan link protein 2)
- HAVCR1 (hepatitis A virus cellular receptor 1)
- HEPACAM (hepatic and glial cell adhesion molecule)
- HHLA2 (HHLA2 member of B7 family)
- HSP90AA1 (heat shock protein 90 alpha family class A member 1)
- HSP90AB1 (heat shock protein 90 alpha family class B member 1)
- HSPA5 (heat shock protein family A (Hsp70) member 5)
- ICOS (inducible T cell costimulator)
- ICOSLG (inducible T cell costimulator ligand)
- IGFBP7 (insulin like growth factor binding protein 7)
- IGSF11 (immunoglobulin superfamily member 11)
- IGSF8 (immunoglobulin superfamily member 8)
- ILDR1 (immunoglobulin like domain containing receptor 1)
- ITGA4 (integrin subunit alpha 4)
- ITGB1 (integrin subunit beta 1)
- IZUMO1 (izumo sperm-oocyte fusion 1)
- JAM2 (junctional adhesion molecule 2)
- JAM3 (junctional adhesion molecule 3)
- KALRN (kalirin RhoGEF kinase)
- KAZALD1 (Kazal type serine peptidase inhibitor domain 1)
- KIR3DS1 (killer cell immunoglobulin like receptor, three Ig domains and short cytoplasmic tail 1)
- LILRB1 (leukocyte immunoglobulin like receptor B1)
- LILRB2 (leukocyte immunoglobulin like receptor B2)
- LILRB5 (leukocyte immunoglobulin like receptor B5)
- LSAMP (limbic system associated membrane protein)
- LY6G6F (lymphocyte antigen 6 family member G6F)
- MEX3C (mex-3 RNA binding family member C)
- MOG (myelin oligodendrocyte glycoprotein)
- MPZ (myelin protein zero)
- MPZL2 (myelin protein zero like 2)
- MPZL3 (myelin protein zero like 3)
- MSN (moesin)
- MUSK (muscle associated receptor tyrosine kinase)
- MXRA8 (matrix remodeling associated 8)
- MYBPHL (myosin binding protein H like)
- NCR2 (natural cytotoxicity triggering receptor 2)
- NECTIN3 (nectin cell adhesion molecule 3)
- NECTIN4 (nectin cell adhesion molecule 4)
- NRG1 (neuregulin 1)
- NRG2 (neuregulin 2)
- PDE4D (phosphodiesterase 4D)
- PDGFRL (platelet derived growth factor receptor like)
- PFAS (phosphoribosylformylglycinamidine synthase)
- PSG11 (pregnancy specific beta-1-glycoprotein 11)
- PSG2 (pregnancy specific beta-1-glycoprotein 2)
- PSMD4 (proteasome 26S subunit ubiquitin receptor, non-ATPase 4)
- RAPH1 (Ras association (RalGDS/AF-6) and pleckstrin homology domains 1)
- RB1 (RB transcriptional corepressor 1)
- RBL1 (RB transcriptional corepressor like 1)
- RBL2 (RB transcriptional corepressor like 2)
- ROR2 (ROR family WNT receptor 2)
- SCN2B (sodium voltage-gated channel beta subunit 2)
- SCN3B (sodium voltage-gated channel beta subunit 3)
- SFN (stratifin)
- SIGLEC15 (sialic acid binding Ig like lectin 15)
- SIGLEC6 (sialic acid binding Ig like lectin 6)
- SIRPB2 (signal regulatory protein beta 2)
- SIRPD (signal regulatory protein delta)
- SLAMF7 (SLAM family member 7)
- SLAMF8 (SLAM family member 8)
- SLAMF9 (SLAM family member 9)
- SMAD3 (SMAD family member 3)
- SRC (SRC proto-oncogene, non-receptor tyrosine kinase)
- SRPK2 (SRSF protein kinase 2)
- STAT1 (signal transducer and activator of transcription 1)
- STAT3 (signal transducer and activator of transcription 3)
- SUMO2 (small ubiquitin like modifier 2)
- TARS1 (threonyl-tRNA synthetase 1)
- TIGIT (T cell immunoreceptor with Ig and ITIM domains)
- TIMD4 (T cell immunoglobulin and mucin domain containing 4)
- TMIGD1 (transmembrane and immunoglobulin domain containing 1)
- TMIGD2 (transmembrane and immunoglobulin domain containing 2)
- TP53 (tumor protein p53)
- TRA (T cell receptor alpha locus)
- TRB (T cell receptor beta locus)
- TRBV12-3 (T cell receptor beta variable 12-3)
- TREM2 (triggering receptor expressed on myeloid cells 2)
- TREML2 (triggering receptor expressed on myeloid cells like 2)
- TREML4 (triggering receptor expressed on myeloid cells like 4)
- TRGV3 (T cell receptor gamma variable 3)
- TRIB3 (tribbles pseudokinase 3)
- TTN (titin)
- UBC (ubiquitin C)
- UBD (ubiquitin like modifier D)
- UNC5C (unc-5 netrin receptor C)
- VARS1 (valyl-tRNA synthetase 1)
- VCAM1 (vascular cell adhesion molecule 1)
- VCPIP1 (valosin containing protein interacting protein 1)
- VSIG1 (V-set and immunoglobulin domain containing 1)
- VSIG10 (V-set and immunoglobulin domain containing 10)
- VSIG2 (V-set and immunoglobulin domain containing 2)
- VSIG8 (V-set and immunoglobulin domain containing 8)
- VSTM2B (V-set and transmembrane domain containing 2B)
- VSTM2L (V-set and transmembrane domain containing 2 like)
- VSTM4 (V-set and transmembrane domain containing 4)
- VSTM5 (V-set and transmembrane domain containing 5)
- WASF1 (WASP family member 1)
- YWHAB (tyrosine 3-monooxygenase/tryptophan 5-monooxygenase activation protein beta)
- YWHAE (tyrosine 3-monooxygenase/tryptophan 5-monooxygenase activation protein epsilon)
- YWHAG (tyrosine 3-monooxygenase/tryptophan 5-monooxygenase activation protein gamma)
- YWHAH (tyrosine 3-monooxygenase/tryptophan 5-monooxygenase activation protein eta)
- YWHAQ (tyrosine 3-monooxygenase/tryptophan 5-monooxygenase activation protein theta)
- YWHAZ (tyrosine 3-monooxygenase/tryptophan 5-monooxygenase activation protein zeta)
